Organism: Macaca mulatta
Source: Gene Ontology annotations
Aspect: biological process
Evidence codes: IBA biological aspect of ancestor; IEA electronic annotation

Genes annotated directly (3):
- SPOCK1 (SPARC (osteonectin), cwcv and kazal like domains proteoglycan 1): involved in, IBA
- SPOCK2 (SPARC (osteonectin), cwcv and kazal like domains proteoglycan 2): involved in, IBA
- SPOCK3 (SPARC (osteonectin), cwcv and kazal like domains proteoglycan 3): involved in, IBA

Genes annotated directly: involved in, IEA (5):
- PKP2 (plakophilin 2)
- RAC1 (Rac family small GTPase 1)
- RAC2 (Rac family small GTPase 2)
- RAC3 (Rac family small GTPase 3)
- THBS1 (thrombospondin 1)

Further genes annotated to more specific terms (136):
ACVRL1 EMP2 ROCK1 UTRN COL16A1 CD36 AGR2 ANKRD28 VEGFA NEDD9 LIMCH1 BST1 MYOC PTPRJ CIB1 RNF7 WNT1 CCL28 DMTN ACER2 PLPP3 MELTF ABL1 FBLN2 FERMT1
CRKL FERMT2 KANK1 RRAS AJAP1 CRK TSC1 GCNT2 CDK6 PPM1F CORO1C CDC42 ILK CALR C1QBP THY1 DUSP3 MMP12 CLASP1 OLFM4 GSK3B PLAU SPRY4 VIT P4HB
KDR RAB40C SLK RELL2 CCDC80 APOA1 NOTCH1 SKAP1 FBLN1 SEMA3E PDGFB GREM1 CASS4 CCL21 EFNA5 HRG PLET1 RASA1 ECM2 GFUS DLC1 TRIOBP GDPD2 FN1 SERPINE1
CDH13 RCC2 AP1AR OSBPL3 FLNA EPHA1 EFEMP2 CAPN2 A0A5F8A6Q5 CARMIL1 RHOD MINK1 JAG1 PLEKHA2 EMILIN1 JUP RREB1 ARHGAP6 CD3E APOD JAK2 PRKCA ADAM15 NEXMIF IQSEC1
EPHA3 OMA1 COL26A1 EMID1 ALOX15 LDB1 VCL MACF1 ACTG1 RIN2 TESK1 ROCK2 GPM6B PHLDB2 PTK2B PEAK1 CAMSAP3 MYADM MDK FZD7 HOXA7 FUT1 STK4 ACTN4 VAPA
CLASP2 FZD4 TEK ITGB1BP1 DOCK5 RHOA DUSP22 AIFM3 NRP1 UNC13D WNT4

GO term: regulation of cell-substrate adhesion
Any process that modulates the frequency, rate or extent of cell-substrate adhesion. Cell-substrate adhesion is the attachment of a cell to the underlying substrate via adhesion molecules.
Identifier: GO:0010810
Parent terms: is a regulation of cell adhesion
Regulates: regulates cell-substrate adhesion
Child terms with annotated genes: regulation of cell-matrix adhesion (88); positive regulation of cell-substrate adhesion (73); negative regulation of cell-substrate adhesion (41); regulation of substrate adhesion-dependent cell spreading (40); regulation of substrate-dependent cell migration, cell attachment to substrate (2)
